exonucleolytic trimming involved in rRNA processing
Homo sapiens, Harmonizome dataset GO Biological Process Annotations 2023

Exonucleolytic digestion of a pre-rRNA molecule in the process to generate a mature rRNA molecule. (Gene Ontology, GO_0000459)

Link: http://amigo.geneontology.org/amigo/term/GO_0000459
Set type: biological process
Association: gene-biological process associations from curated gene annotations
Measurement: association by literature curation

Genes (9):
EXOSC3, EXOSC2, EXOSC10, ERI3, EXOSC8, EXOSC9, ERI1, EXOSC7, ERI2
